microRNA set: BEST3
Species: Homo sapiens
Database: miEAA, miRTarBase mature

microRNAs (43):
- hsa-miR-1273h-5p
- hsa-miR-1283
- hsa-miR-149-3p
- hsa-miR-1911-5p
- hsa-miR-196b-5p
- hsa-miR-30b-3p
- hsa-miR-3192-5p
- hsa-miR-337-3p
- hsa-miR-338-3p
- hsa-miR-3529-5p
- hsa-miR-3689a-3p
- hsa-miR-3689b-3p
- hsa-miR-3689c
- hsa-miR-379-5p
- hsa-miR-3927-3p
- hsa-miR-4292
- hsa-miR-4308
- hsa-miR-4539
- hsa-miR-4633-5p
- hsa-miR-4724-5p
- hsa-miR-4728-5p
- hsa-miR-4781-5p
- hsa-miR-483-3p
- hsa-miR-532-5p
- hsa-miR-5708
- hsa-miR-624-5p
- hsa-miR-625-5p
- hsa-miR-6771-3p
- hsa-miR-6779-5p
- hsa-miR-6780a-5p
- hsa-miR-6785-5p
- hsa-miR-6791-5p
- hsa-miR-6795-5p
- hsa-miR-6799-5p
- hsa-miR-6831-5p
- hsa-miR-6883-5p
- hsa-miR-6884-3p
- hsa-miR-6887-5p
- hsa-miR-7106-3p
- hsa-miR-7106-5p
- hsa-miR-7113-3p
- hsa-miR-7158-3p
- hsa-miR-765
